Delayed Tooth Eruption MP:0003053
Mus musculus, Enrichr library MGI Mammalian Phenotype Level 4 2024

Set type: genes associated with a phenotype
Resource: http://www.informatics.jax.org/

Genes (9):
Dip2a, Enam, Il1r1, Itga11, Mmp14, Sack1h, Sp6, Tcirg1, Trps1
